Gene list: abnormal urine amino acid level
Species: Mus musculus (genes given as human orthologs)
Database: Harmonizome dataset MPO Gene-Phenotype Associations
Description: any anomaly in the amount in the urine of a carboxylic acid containing one or more amino groups (-NH2) and a carboxyl (-COOH) group (Mammalian Phenotype Ontology, MP_0011468)
Link: http://www.informatics.jax.org/searches/Phat.cgi?id=MP:0011468
Set type: phenotype
Association: gene-phenotype associations from phenotyping studies of knockout mice
Measurement: association by various assays depending on phenotype

Genes (39):
ADCY6, AGA, AGTR1, AKR1A1, AKR1B1, APRT, BCAT2, CLCN5, CLTRN, CTH, CYBB, DBT, FAH, GAMT, GATM, GCDH, HAL, HGD, HNF1A, HRAS, HSD11B2, MOCS1, NFE2L2, PPP3CA, SCTR,
SLC12A1, SLC14A1, SLC16A10, SLC1A1, SLC22A5, SLC23A1, SLC3A1, SLC5A2, SLC6A18, SLC6A19, SLC7A7, SLC7A9, UMOD, UPK2
